Organism: Mus musculus
Source: CellMarker 2.0
Tissue: Skin
Condition: normal

Marker genes (2):
- Acta2 (actin alpha 2, smooth muscle, aorta): experiment (PMID 32990218)
- Rgs5 (regulator of G-protein signaling 5): experiment (PMID 34716325)

Cell type: Pericyte, Skin
Cell Ontology: CL:0000669
Papers: Lef19 expression in fibroblasts maintains developmental potential in adult skin to regenerate wounds. eLife 2020 (PMID 32990218) | The serine proteases dipeptidyl-peptidase 4 and urokinase are key molecules in human and mouse scar formation. Nature communications 2021 (PMID 34716325)
